receptor-mediated endocytosis
Homo sapiens, miEAA, miRPathDB GO Biological process mature

microRNAs (10):
- hsa-miR-582-5p
- hsa-miR-101-3p
- hsa-miR-152-3p
- hsa-miR-204-5p
- hsa-miR-4272
- hsa-miR-8053
- hsa-miR-9-5p
- hsa-miR-30c-5p
- hsa-miR-1249-3p
- hsa-miR-199a-5p
